positive regulation of erythrocyte differentiation
Homo sapiens, Harmonizome dataset GO Biological Process Annotations 2023

Any process that activates or increases the frequency, rate or extent of erythrocyte differentiation. (Gene Ontology, GO_0045648)

Link: http://amigo.geneontology.org/amigo/term/GO_0045648
Set type: biological process
Association: gene-biological process associations from curated gene annotations
Measurement: association by literature curation

Genes (27):
MAPK14, PRKDC, ACVR1B, BRD1, INHBA, ABCB10, ANKRD54, RHEX, HSPA1A, MIMS2, ZNF16, GATA1, MAPK11, NCKAP1L, ACVR2A, STAT1, HMGB2, MED1, STAT3, PRMT1, FOXO3, ETS1, ARNT, STAT5B, HIF1A,
TAL1, HSPA1B
